Organism: Homo sapiens
Source: Harmonizome dataset GO Biological Process Annotations 2025
Set type: biological process
Association: gene-biological process associations from curated gene annotations
Measurement: association by literature curation

Genes (39):
- GNB1L (G protein subunit beta 1 like)
- RRAD (RRAD, Ras related glycolysis inhibitor and calcium channel regulator)
- DONSON (DNA replication fork stabilization factor DONSON)
- MAP3K20 (mitogen-activated protein kinase kinase kinase 20)
- RHNO1 (RAD9-HUS1-RAD1 interacting nuclear orphan 1)
- SERPINA2 (serpin family A member 2 (gene/pseudogene))
- CDC5L (cell division cycle 5 like)
- INTS7 (integrator complex subunit 7)
- DOT1L (DOT1 like histone lysine methyltransferase)
- PARP9 (poly(ADP-ribose) polymerase family member 9)
- TOPBP1 (DNA topoisomerase II binding protein 1)
- ZNF830 (zinc finger protein 830)
- CLSPN (claspin)
- CHEK1 (checkpoint kinase 1)
- H2AX (H2A.X variant histone)
- E2F1 (E2F transcription factor 1)
- RAD17 (RAD17 checkpoint clamp loader component)
- RAD9A (RAD9 checkpoint clamp component A)
- ATRIP (ATR interacting protein)
- CLOCK (clock circadian regulator)
- USP28 (ubiquitin specific peptidase 28)
- DTX3L (deltex E3 ubiquitin ligase 3L)
- FBXO6 (F-box protein 6)
- PRPF19 (pre-mRNA processing factor 19)
- CHEK2 (checkpoint kinase 2)
- BRIP1 (BRCA1 interacting DNA helicase 1)
- ATM (ATM serine/threonine kinase)
- ARTN (artemin)
- LYN (LYN proto-oncogene, Src family tyrosine kinase)
- TIPRL (TOR signaling pathway regulator)
- STK38 (serine/threonine kinase 38)
- TP53BP1 (tumor protein p53 binding protein 1)
- UFL1 (UFM1 specific ligase 1)
- HINFP (histone H4 transcription factor)
- STK33 (serine/threonine kinase 33)
- ERCC6 (ERCC excision repair 6, chromatin remodeling factor)
- HUS1 (HUS1 checkpoint clamp component)
- RPA4 (replication protein A4)
- CEP63 (centrosomal protein 63)

Gene set: DNA damage checkpoint signaling
Link: http://amigo.geneontology.org/amigo/term/GO:0000077
